response to symbiont
Homo sapiens, Harmonizome dataset GO Biological Process Annotations 2015

Any process that results in a change in state or activity of a cell or an organism (in terms of movement, secretion, enzyme production, gene expression, etc.) as a result of a stimulus from a symbiont, an organism living with an organism of a different species in close physical association. The symbiont is defined as the smaller of the organisms involved in a symbiotic interaction. (Gene Ontology, GO_0009608)

Link: http://amigo.geneontology.org/amigo/term/GO:0009608
Set type: biological process

Genes (2):
GPX1 GPX2
